Organism: Homo sapiens
Source: DSigDB
Evidence: PubChem bioassay activity

Targets (1):
- CYP2D6 (cytochrome P450 family 2 subfamily D member 6 (gene/pseudogene)): Potency 6.3096 uM

Compound: SC 19220
